Organism: Homo sapiens
Source: Harmonizome dataset TISSUES Experimental Tissue Protein Expression Evidence Scores (part 2 of 3)
Set type: tissue
Association: protein-tissue associations by integrating evidence from experimental studies
Measurement: association by data aggregation

Genes, continued:
OXCT2 MTA1 PARP10 ZNF451 FTCD RGPD4 SPP1 ACTL7B ETNK1 CD74 PPP2R3C NQO1 ZPBP2 ARRDC3 SH3RF2 TJP2 TJP3 PERP PER1 PNKD KAT5 GBA1 RPUSD3 ZNF616 G2E3
SMCR8 WDR54 MBTPS2 EIF4G3 CD151 ABHD14A ASCC2 ANKZF1 TACC1 KIF20A RPL36 BUB1B PPWD1 CTNNAL1 SENP6 SENP2 SENP1 SLC2A11 HERPUD2 FCGRT BAAT DNTTIP1 TSC22D3 TSC22D2 CYP1B1
RGL2 PPP1R8 DCTD UBE2N UBE2Z UBE2S NDUFA9 BIRC5 ANKRD10 CRY2 HDIP1 SLC5A12 H2BC1 HENMT1 TNFAIP1 SDCBP LMBR1 NXT2 EBNA1BP2 SLC39A6 TP53TG3B SCAF4 SCAF8 RBM3 ARSA
HEXA HEXB CA6 FBLN5 CYLD TRAM1 VAMP3 VAMP7 VAMP8 TGFBI SLC23A1 FBXO3 FBXO7 CORO1C MIDN LZTFL1 ADAD2 NPRL3 PLXNB2 SIRT3 SIRT2 PGAP2 HBS1L SNAP23 LITAF
ASPH TOB1 LBR LBH IMP3 IMP4 ATP1B3 ATP1B1 SNX3 SNX2 SNX6 SNX5 KHSRP AKR1C1 SELENOW PPP4R3B MED15 MED16 SLC30A9 SLC30A3 CNN1 CNN2 EIF5B EIF5A APEX1
FDPS CHGB NCBP1 NCBP2 DRAP1 ZNF44 PNISR AP3D1 NOL6 CLPTM1 GFAP DLD NUDT4 EPHX1 EPHX2 NINJ1 HECTD1 SLC15A5 SLBP ABCF3 ABCF2 PJA2 PRKAB1 PAX6 ZNF106
KCNJ1 TRAFD1 LRRC37B OR2J3 PEX10 TMEM198 GARIN3 GARIN4 CALN1 FYRD1 DCUN1D4 DCUN1D5 IL17RC NCOR1 TES CORT CCN2 LRRC59 MT-ATP8 OSBPL8 OSBPL9 ERMP1 SS18 ATPAF1 LARS2
PSMC1 PSMC2 PSMC3 PSMC4 PSMC5 MARCHF5 MARCHF7 MARCHF6 MARCHF3 MARCHF8 WT1 SAP30L PHB2 ACCS SPIDR LUC7L3 NME4 NME8 SMA4 GSTM3 COLGALT1 TPST1 MCM9 EPC1 PKMYT1
C1orf198 TMF1 CCDC62 WTAP CYP4A11 CABLES2 PACS1 PACS2 RNF167 MRPL51 IQCK WDTC1 AFM NF1 PPP1R11 PPP1R10 ATXN2 STRIP1 LASP1 AZGP1 SCARB2 SCARB1 RRAS NIBAN2 SNRPA1
CCNB2 CCNB1 VPS11 TPD52 GBF1 EHBP1 LAMC1 MDH1 EMC10 AKT2 KRT23 SRP14 SRP19 SPACA9 BOLA2B MAP7D1 HORMAD1 IRAK1 SMARCD2 SMARCD1 TNKS TESMIN PDLIM5 PDLIM7 PDLIM1
ZDHHC5 ZDHHC9 TTC39A PSD3 RYBP BUD23 WFS1 ELMO2 ATXN7L3 CCPG1 RAB1A RAB1B LMAN2L TPBG ISG20L2 RPAP1 SEC23A TMTC4 GAK SCOC EHD2 SYDE2 GLUD2 GLUD1 UGT1A1
TSGA10 CRBN CRB1 SPATA31F1 ENOPH1 CXXC1 FIP1L1 THAP3 THAP9 FABP1 SCMH1 BTD KATNB1 TXNDC9 TXNDC2 TXNDC5 PRMT1 RBPJ NUP50 PRICKLE2 SPINK2 RSPH6A VEZT CREBL2 ARPC1A
MLXIP JUNB H2AC1 CD276 ATP5MJ ADAM32 CD14 ENPEP DEDD GNL2 GNL1 DYRK1B IMPA1 AGMAT EPAS1 COQ8A ASF1B ZNF200 IDH2 GLYR1 DUS3L IFITM3 ATP11B ATP11A PI16
CTR9 TRO SLC26A8 LRRC8A LRRC8B SCG2 GPR162 BNIP2 AKAP12 PTMAP7 E4F1 ADAMTS1 RPL23AP53 C1orf56 RACGAP1 FGD5 FGD3 POLA2 CUL4A SLC6A8 NR1H2 MED29 MED21 ENAH SEPTIN1
PARP6 ALDH7A1 ZCCHC7 KDELR1 SPOCK1 SPOCK2 SEC23IP ATP6V1D ATP6V1F DTL ATP6V1H RBM14 MVD MVK ZNF10 NFE2L2 CYB5R2 CYB5R1 RBBP6 SOX4 KLRC4 TGOLN2 CYP11B1 MIMS2 STAU2
CD5 CD6 CD2 CD9 AACS SLC2A4RG RPL22L1 SLCO3A1 ENPP5 PTMS RAD23B RAD23A SLC6A19 SACM1L TIMM23 PLEKHG4 RNF14 RNF17 RNF11 STK40 COX4I1 CCDC117 CCDC110 IPO11 ATP6V0E1
XPNPEP1 UQCRC1 RETSAT KHDRBS1 GJA1 KDM3A EIF2B1 CFHR2 CFHR3 CFHR4 FER1L6 SMOC2 MYBL2 TARS1 TARP MBNL1 MYCBP NDRG2 NDRG3 NDRG4 SRSF6 SRSF8 TIPARP PLPP5 SRI
SRM EIF2AK1 TIMM17A PIGG PIGN PIGS PIGV PUF60 NTRK3 CRY1 MLH1 AKAP4 TUBE1 DNAJC8 DNAJC4 SORT1 PMPCA ATP5MG GUCA1A CARS1 SYCP1 ADAM3A ARHGDIA CES1 CES2
CDC16 FRMD6 DPF2 VPS45 VPS41 SZRD1 PPP1R15B BLMH NDUFS2 NDUFS5 ZRANB2 MICAL1 MICAL2 CLTA PCOLCE BPIFA2 CPNE1 SNRPB SNRPA PRKAG1 ELAVL1 CYBC1 HINT1 PTTG1 EFHB
ATP13A1 E2F6 E2F3 LIPA LIPG GAGE2B U2AF1 MTHFD1 AP1B1 GTF3C3 GTF3C2 RAB43 RALGPS2 PPP2R5D CAPN11 CAPN10 COX7B RNASE4 THUMPD1 THUMPD3 AFDN SYNJ2 PCDHA9 UBAP2 UBAP1
PEX5 POMP PRB2 PRB4 PTPRF PTPRA PTPRM IFIT5 EIF4A3 GIGYF2 TLE3 LTBP4 LTBP1 MLPH REXO2 SLC25A19 TUBA3E CCDC14 STAR COX6B1 RAB11B IRF7 ZBTB17 TEX101 DDX19B
SERTAD4 CMTM7 DMTF1 WASL BCL9L IDH3A RHOBTB1 CCNG1 LRP10 LRP12 BBS9 NIPA2 AGT PIK3CA MEG3 ERI2 ERI3 MAG COL1A1 HMCN2 ARF6 ARF5 RAB11FIP4 CLIP3 CDC37L1
CD44 FPGS SUB1 ARGLU1 GKAP1 CUL2 CUL3 ARHGAP9 MRPL3 CYB561A3 LDHAL6B CATSPER1 CATSPER2 MAPKAP1 CATSPERG SLF2 PTP4A1 PTP4A2 HEMK1 GRB2 UQCC1 POLR2G POLR2A POLR2C FAM234A
ITFG1 TMEM231 TVP23B GOLGA7B NT5C3A HLA-DRA PRSS16 MTMR6 MTMR2 CYB561 FARP2 SCYL2 STXBP2 CDK4 PRKCD PRKCZ PPIL2 CCDC92 SETDB1 PHKA2 TOP3A TBL1XR1 CFC1B RB1CC1 GSE1
ECI2 RTF1 TPTE GDF15 MYH15 NAA38 REC114 PDE1A DYM SLC45A3 IFRD2 ADAR ZNF24 RANBP9 RANBP6 RANBP1 RANBP2 TMEM9 MC1R SLC9A4 SLC9A2 MSMO1 EARS2 TMEM38B PRRT3
RSRP1 AMY2B OAF COG3 COG2 COG1 CHTOP COG5 RFWD3 SEMA3C DESI2 TMEM183A SART3 RARS2 NDUFAB1 HEBP2 C19orf48P TIMM13 FAM186B RNF26 ANKRD28 TOM1 MYOG MYOF CNOT2
CNOT7 SLC12A7 SLC12A6 SLC12A3 IRAG1 SLC11A2 TUBB2B PIWIL4 LENG8 GABARAPL1 GABARAPL2 PSME4 TOPBP1 ZMYND8 GMPS CLSTN1 CLSTN3 CDS2 OVOL1 GSS TATDN1 ATP2B4 XRN2 PABPC3 PABPC4
GOLPH3 PPME1 CTNNBL1 SLC10A1 AASDHPPT IDE POLD2 POLD3 ID2 GLI4 ORC2 GARIN5A SH2B1 PGLYRP2 RGS22 UTS2 ALKBH5 CYB5A CYB5B PCK1 MRPL37 MRPL38 THOC3 THOC5 GTSF1
MTMR14 BBX ELOA ELOB ELOC POR WIPF2 PPM1A ADI1 C7 C5 CP PPP1CA ZYX HSDL1 SRPRA SOCS2 PPP2CB NGRN ARPC3 ARPC2 ARPC5 LAP3 CDC50A PGRMC1
CMAS SAMD12 IGF1R TEX2 ARHGAP17 STARD3 STARD7 ARHGAP19 SETX ARFIP2 TRIP12 COXFA4L3 MIGA2 MSH2 MSH6 COPE ERLEC1 LRRC73 RAI14 PHTF1 PALLD DAD1 HNRNPLL RBPMS TOX4
TNPO3 METTL3 HCFC2 ROPN1 MOV10L1 PDPK1 PRG4 IL16 NCAPD3 SOAT1 SMCP TINAG TTC7A CCDC47 FBXO25 FBXO24 FAM107B PCMTD2 FIBP PCCB SIVA1 TOR1AIP1 RNF185 RNF187 ZBTB20
KIFAP3 STRN4 GPX1 INTS14 SLC22A1 ANAPC16 METAP1 METAP2 OSTC MRPS31 CCND1 CCND2 RPS27L TAF15 NDUFV1 LAMA3 LAMA5 ARAF TEX261 TEX264 VSIG1 CSK CNOT10 SRP72 SPATC1
CCHCR1 MFSD1 UGT2B4 SELL SERPING1 LY6E OCLN SPATA22 SERPINA1 C11orf71 CFAP300 CYC1 SCAMP4 SCAMP2 TSPAN1 THBS3 THBS1 DSTN GOLM1 FCMR RAB34 DOK5 ODAD2 ARMC5 PPP2R2A
CEP85 TTK TMEM263 FOXC1 SHROOM3 MIOX SRPK2 PES1 CYP4F2 CYP4F3 TMEM43 TMSB4XP4 SEPHS2 PRELID3B DLST PAPOLG PAPOLB WDR62 ASRGL1 SKIC8 SLC25A1 SLC25A4 KIF5B KIF5C IARS2
USP44 USP42 VDAC3 VDAC1 MCM3AP ATG7 ACSL6 IQCF1 DECR1 COMMD3 COMMD4 ZMYM2 ZMYM4 COL3A1 F11R DHFR LPIN1 NOMO2 NOMO1 MTFP1 SLC2A8 SLC2A2 TBC1D3C CEACAM6 IQUB
SF3B5 C9orf43 FMO3 FMO1 PAN2 DPP8 POM121L7P GOT1 ELOVL4 TECR DUSP1 DUSP3 RBL2 TMEM106C CNP RIC1 SEMA4B PDS5A SPCS2 UBE4B PLEKHA3 SEC63 MYH9 VGLL4 CADM1
PHF13 GNRHR2 CD300LF AHCYL1 CAPN1 SEPTIN10 PRRC2C PRRC2A CDV3 ZCRB1 FKBP4 FKBP5 FKBP6 GM2A PARVA GRAMD1C GRAMD1A TUBGCP2 MCFD2 HPS1 ARID1A YIPF3 LRRC75B RAG1 EIF4H
PI4KB PI4KA USP8 USP3 USP4 USP5 BLCAP PRPSAP1 FAM13A DARS2 APH1A STAT3 STATH SUCLG1 HBG1 CPS1 BET1L SLC8B1 NFIC CAVIN1 UBE2Q2 TCOF1 SPPL3 FBL UFSP2
ITGAE IGF2R CKS1B ART3 SRBD1 ABAT CFH AAGAB RAD9B ERGIC2 SPG21 OIP5 PTPN12 LYAR TRAPPC6B LOC643733 LPAR1 GALNTL5 LRRC26 LPCAT1 LOC400590 BBOF1 EBP PDK4 SEC61A2
PECR DDIT4 GOLGA8B NPC1 RAB3GAP2 SLC36A2 BTG4 BTG2 FHOD1 PSMB6 PSMB3 NACC2 VPS13D VPS13A VPS13C VPS13B BEX5 BEX4 BEX2 BEX1 TMEM163 NICN1 COL14A1 TAP1 MACROD1
TSPY1 SLC17A4 COBLL1 ZNF300 PPP3CA PPP3CB SYT1 SYT4 TIAL1 FUBP3 SYP C22orf39 MTARC1 SMPD1 BRIP1 TTC28 ANKFY1 SORBS3 FBXO11 CCDC71 RADX RPL17P9 MAP1A VGF KIDINS220
GSDME DKK1 C14orf119 DNPH1 BOK BOC ANKS1A ADAM10 ADAM18 NDEL1 PCSK6 PCSK7 PCSK4 PLTP FAM151A CDC34 DIAPH2 VPS28 LAMB4 MPHOSPH8 MPHOSPH6 ASTN2 ADSL ZW10 RSRC2
CPN2 NUP107 CLINT1 AHRR XRCC3 SLC22A2 ADCY10 KCNA5 ACACA BACC1 CYFIP2 OSR1 MRGPRF BCL6 CLMN MTM1 CSNK1G1 FAM76B ELP5 SPRYD3 SPRYD4 KLHDC4 ASXL1 ASXL3 ASXL2
SPATA13 SPATA17 CPLX2 CSTPP1 HFE GPR146 DAGLB SLC7A1 WWOX RASA4 RASA1 RASA3 ABLIM2 GSTZ1 IFT70A SPDL1 SPTA1 CRYZL1 NAT8 KYAT3 COX5A COX5B TMEM258 TMEM254 SIPA1L2
SLC35F5 SLC35F2 LMAN1L TSPAN13 TSPAN16 EAF1 RBPJL TMUB2 ALG2 RNGTT RTN1 CLUL1 KLHL13 PHYH ZNF655 DYNLT2B ZNF652 RAPGEF5 ZNF384 POC1B SNRPD2 IFT46 GLDC PC GPHRA
EHMT1 EHMT2 TPD52L1 FAM204A INAVA AIRIM DEFB130A KCTD13 KCTD12 SLC25A36 SLC25A31 SLC25A33 SLC25A32 SLC25A38 IGSF10 AIF1 AGPS GPC1 GPC4 GPC5 NSD2 EDC4 ANAPC2 ANAPC7 EEF1A2
ZFHX3 RFC2 DENND10 LSAMP PABIR2 CYP2D6 PFN4 SHISAL2B PPAT NFYB NFYA CYTH1 CYTH3 CYTH4 DPH3 DPH7 DCK FLRT2 AEN SH2D1A LRRC37A3 PDHA2 CD247 SEL1L3 RGS4
RGS7 RGS2 RGS3 RGS9 CDK2AP1 MRPS6 MRPS5 NKIRAS2 NKIRAS1 PSG1 LSM5 HMBS CASTOR1 TMEM242 DDA1 GAMT CTAGE8 H1-1 GNMT CAB39 BCL2L14 BCL2L13 HSD11B1 GTF2H3 GTF2H4
ALDH1B1 SMARCC2 RYK LHX2 BLOC1S1 NADK2 VSNL1 ENTR1 CISH RIF1 SREK1 ERG ERH OSTM1 HNRNPAB FANCL FANCI CA5B HNRNPA0 HOXA7 HOXA1 MINDY3 CIAO3 MTX2 MTX1
KRIT1 CTSH CTSL CTSC CTSV WASHC5 UBA5 PWP1 PHF20 PHF23 TAGAP RPAIN GNE INSM1 TMEM37 TMEM31 TMEM33 SCD5 POGK ANO10 POGZ NFKBIB BLTP2 PRSS37 PYGO2
CRHBP TPTE2 USP15 UBAC1 KLC4 CHCHD5 ZNF513 HNMT TMTC2 TSPYL5 TSPYL1 B4GALNT3 C18orf32 NDE1 GSTA4 GSTA3 UBL4A STRA6 PROS1 TNKS2 HS6ST1 TCERG1 INTS10 TXN2 AGAP4
TAPT1 BASP1 GDPD5 YWHAG CHST15 RFNG PLD6 TNFRSF12A PPIG PPIE FGF1 LLPH CFDP1 TPPP2 PIP ANKRD50 ANKRD54 RBM26 RBM25 RBM22 EPHA4 EPHA1 GLB1L2 ARL3 ARL2
TSR2 TH TG MLXIPL TXNL1 NECTIN3 ZFYVE21 TPCN1 SLC4A8 KCMF1 MXRA8 IGSF1 HACL2 ITGB3 ITGB2 ITGB5 ITGB7 ITGB6 SLC37A1 CFAP61 USP36 ALDH5A1 SPTY2D1 BLTP3B MAOA
NEIL1 ABCB1 ABCB7 ABCB8 GOLGB1 GADD45A GADD45B HERC5 SLCO2B1 SHFL LRP2 CALR3 ANTXR1 ANTXR2 MAP2 C8A C8B MAP7 C8G TEAD3 TEAD2 SERPINI1 SERPINI2 FANK1 ZC3H11D
MAPKAPK5 MAPKAPK2 PDHX SAMD8 LRRC18 EXOC3-AS1 DROSHA LINC01590 AQP12B AQP12A HSFX1 KDM2A SIRPD TRAPPC8 TRAPPC1 TRAPPC3 TRAPPC4 PSMG2 PSMG3 ECRG4 FOXM1 CDCA2 CDCA3 CDCA7 CDCA4
CDCA5 MUC7 CFAP44 HDGF DIPK1B ZNF846 COPS6 IGF1 CYP27A1 SSB ZNF331 TEX15 TEX11 NTF4 UGDH NCAPH2 CIMIP2B DYNLL2 C20orf144 TTC19 SLC31A1 ZFP91 EGR3 PTDSS1 PTDSS2
SNORD1C FBXO42 KIAA1210 AADAC COL6A1 TCEAL9 MRPL12 MRPL16 MRPL18 SNCG RTRAF NFKB1 DNPEP SIAH1 NSA2 EMILIN3 HSPBP1 RMDN3 CALB1 DENND1C ZCCHC14 PCBP4 PTGR1 MTUS1 PHF3
IFRD1 BPNT2 BMS1 THBD ZNF85 ZNF84 HOPX NFATC2 GFER PPP1R14B VPS53 ALKBH3 VTI1B TCL6 MYADM KIAA0753 SEC14L2 SEC14L4 EFHD1 AKR1B1 MROH8 MS4A2 ZNF143 ZNF148 VWA8
HCFC1R1 TYSND1 LIAT1 NUP153 MAPK6 THNSL2 CCL16 STAT5B SERPINA2 ZC3HC1 FOXRED1 ANP32E ANP32CP ANP32A ALMS1 SYAP1 LRRN3 CCDC183 CCDC185 NEDD8 NEDD9 NEDD1 P2RY11 DDHD2 AGXT2
DAB2 ADSS1 OGT TMEM131 TMEM138 FOXE1 C19orf44 TECPR2 AUP1 PNPO LIMCH1 RABAC1 GDF5-AS1 VARS2 TMBIM4 ENTPD5 ENTPD1 SNAPC2 KIF3A EMP1 CIAO2B RANBP3L APBB1 WDR5 SMR3B
SMR3A XRRA1 KRTCAP2 MAB21L3 HSD17B6 TNFRSF21 PROSER1 HTATIP2 CNOT4 DDI2 GNL3L RFC5 RFC4 RFC1 CBX6 CBX1 ACADSB DNAJC15 ZNF875 ERCC1 MRPS16 MRPS15 SNURF LTO1 APOC4
TBC1D9B CDH11 CREG1 BCL2L1 ITSN1 TDP1 SLAIN1 CPA5 HAPSTR1 ARG2 TMEM50B ABL1 TMED3 BAIAP2L1 CD52 CD55 H4C5 HIPK2 GTF3C1 GTF3C6 GAR1 TP53I13 ATAD1 MTIF3 FAM20A
EEA1 NIPAL3 YRDC SLC47A2 SLC47A1 RINT1 SERINC5 SERINC2 SDF2L1 ISY1 ST6GAL1 ERO1B SULT2A1 CDK11A SCRN1 RBCK1 SLC52A3 TMEM209 HPN FBP1 DVL2 KRAS KDM4D URI1 ADAM5
ADAM2 ADAM9 FEN1 TROAP ACO2 ZNF627 ZNF622 UGT2B17 UGT2B10 BPIFB1 CAMK2A RNASE11 WDR41 WDR44 WDR47 JAK1 TMEM267 CFAP107 KIF21A IL21R PRKD2 KLF6 KLF5 KLF4 KLF3
KLF2 KLF9 MCTS1 PHF21A ADNP2 RARA RABIF JAKMIP1 LRRIQ3 PTGES2 CCAR2 F12 RMP64 F11 UGT2B15 MRPS18B AMOTL1 DNAJC14 RTBDN DNAJC13 DNAJC18 SUPT16H SCML1 IER3IP1 PCNX4
CDHR2 CDHR5 SALL1 CYP1A2 ZMIZ1 PCP4 PCP2 ELOF1 DGCR6 ZNF783 SMIM24 RHOT1 RHOT2 NOX4 UBE3B GLOD4 GCH1 TBC1D17 ELP1 HSPA1L PTGIS PTGIR CLTCL1 HSPA14 SCFD1
MIA2 TTI1 AHR NR2C2AP DYNC2LI1 AP3M2 SPATA31E1 ESYT2 CXCR4 MAPKBP1 UHRF1 UHRF2 MTHFD2 PRSS1 PRSS8 RB1 MAT2B DNAI7 GOLM2 AQP7 AQP4 AQP2 AQP3 AQP8 AQP9
ETNPPL LZTR1 ADORA1 C11orf96 IGHV3-48 FHL2 TP53BP1 THTPA DARS1 S100A10 GRK4 KLHL4 KLHL5 RSPH10B2 MAMDC2 CYP27C1 CFAP206 CAMKMT OTC DAPK3 ULK2 ZFPL1 UBL5 SV2B GRB10
HSD17B13 HSD17B11 HSD17B14 BMAL1 KCNMA1 PCYOX1L ZNRF2 DRC8 LETM2 SAP30BP PSMD5 PSMD4 PSMD7 COPS7A SPIRE1 RABGGTB CNPPD1 HDAC1 HDAC5 HDAC4 CST1 CST5 CSTA SRCAP CEBPB
PHKB CTNNA3 TOMM40 TM7SF3 TM7SF2 EPB41L4A CERS2 EXTL2 EXTL3 MAN1A2 SYNM AP4B1 ACSF2 MAN2A2 RBFOX3 SYN3 COL18A1 DNAH17 RSPRY1 STT3A FAM8A1 SLC13A2 SLC13A3 SLC13A5 TTLL10
TTLL12 PLAA MZT2B PMM2 PMM1 ZC3H13 ZC3H18 XPC RAB40C NSL1 GHDC CCN3 GOLPH3L SMAD1 SMAD3 PLRG1 ERICH3 ERICH1 TCEA1 BFAR MGRN1 DPT HAMP CNPY3 RFX7
RFX3 APC TARS2 IGFBP2 CKLF CYP8B1 PMS2P5 CLIC2 SECISBP2L ZNF3 SBDS AP2A1 NSUN2 NSUN7 PAGR1 BRD4 BRD7 SEH1L DNAJB12 VIL1 DNAJB14 ATOSB ASAP3 OCRL TM2D1
TM2D2 OGFRL1 RSBN1 ARHGAP25 DYNC1LI1 TSNAXIP1 PRKACG PRKACA ZBTB35 KLHDC9 KCNK3 SCAF11 NUP160 GNA12 GNA13 GNA11 DAZ1 GTF2F1 PEG10 H3-5 GLYATL1 RAP1A TOB2 BIN1 SULF2
HVCN1 RND2 CTNNBIP1 LRRC49 DRC3 FNDC8 CCDC157 H1-7 MANSC1 FDCSP ATP6V0A4 CITED2 ACOX2 ACOX1 GAL3ST1 BDH1 SPG11 TMEM108 TMEM101 FRZB CCM2 KRT4 CRABP2 RPA1 CHMP2A
H2AZ2 GRK2 GRK3 NMD3 CATSPERZ BAIAP3 FOXP1 DUSP22 YAF2 UBE2D2 EDNRA APOF APOD APOM WASHC3 CCDC54 CCDC59 NUFIP2 FBXO34 FBXO32 ALAS1 ALAS2 APBA2 ZNFX1 ACBD3
ACBD7 RNF19B MRPL43 HGFAC TRIP6 MRPL49 NEK9 G0S2 DHPS CCDC3 TRMT2B IMPACT CHN1 AXL LRRC36 PITPNB IL13RA2 MRPS28 MRPS25 MRPS22 PMP2 JMJD8 APPL1 APPL2 MEMO1
SVIP NFATC2IP TTYH1 NFS1 FBXL3 DEK P2RX7 MATCAP2 ACD ATP5PF ATP5ME ME2 ATP5F1E MPZL2 TBK1 CLPP NHERF2 SLC40A1 CPQ KRT16 KRT13 KRT12 ABHD17B PAG1 NBPF3
PKLR SPATS2L ACAA2 ACAA1 CMTM1 NDUFA11 ALDH1L1 GNG3 FUZ SMARCE1 RASGEF1A TMEM150A OMG HIP1 ARHGAP45 CTNS HSF2 HSF5 PRP4K RORC SLTM KPNA4 GOLT1B B4GALT1 B4GALT2
B4GALT5 B4GALT4 FCN3 ZMYND11 LIG1 LIG3 MRM3 ZKSCAN1 TAF6 TSPAN33 ALAD PSMA3 PDCD2 TCF21 PRUNE1 RIOX2 ARFGEF1 ARFGEF2 ARFGEF3 GVQW1 SEC22B ITPRID2 PDCD10 ATP5IF1 SNN
MGST2 GMDS PRSS50 LIN28A BPIFA3 ACTR10 KIF4B WDR72 WDR75 CDO1 PRPF3 PRPF4 PCF11 ZFP64 PIP4K2B ZWINT DMBT1 CALML5 PDGFRB PDGFRA SMNDC1 PCIF1 AGRN AGR2 ACSM3
TRIM29 F2R DNAJC27 DNAJC21 HEMGN BAG1 ECM1 NAP1L2 NAP1L3 IL1RAP KANK2 MYLIP ABHD1 ABHD4 ABHD5 TWF2 FAM120B FAM120A MAPK13 CYP2B6 LPXN DTX2P1-UPK3BP1-PMS2P11 PSPC1 RAPGEF4 UBE4A
TYRO3 WDFY1 SLC27A3 SLC27A2 AK8 AK3 AK1 TBCA MME ALOX15B SLC24A5 IMPDH1 EXOSC8 EXOSC9 EXOSC4 TULP2 DISC1 CRYBG3 LPAR2 SPECC1 LIMS3 SEC11C ACKR3 PCYT1A TNRC6A
RGN NSG2 ARHGEF6 OR51F2 ADIRF RASL12 MTG2 CIMAP3 PLGLB1 UFM1 FAM53B ZNF215 ZNF217 SLC7A7 IPO9 IPO7 NRBP2 SCPEP1 PAQR8 GABPB1 PAQR3 PAQR6 NME2P1 ACAD11 ALDH6A1
JPH4 TYK2 CEP76 MTHFSD DLG3 DLG5 SLC30A10 SHTN1 ARMCX2 FUT6 FUT1 PLXND1 PAFAH1B2 MT1H MT1E MT1A MT1B GLTPD2 ETS2 GLRX MMP9 MMP7 TRAPPC2L CBFA2T2 IRF2BP2
SHMT1 HHIPL2 JUP ZNF532 SMOX PURB PURA TIMM10B HSP90AB2P FGF17 KCNJ16 KCNJ15 TMX1 DAZAP1 OR56B4 EXOC6B IGSF11 VAC14 APRT MRFAP1L1 CYP2J2 AQP1 APOL6 APOL1 LCP2
DDX10 TESK1 H3-4 MMUT MXD3 ASL LAMP3 UQCR10 UQCR11 DHODH CIAO1 PARP4 TRPM4 SULT1C2 EPN3 EPN2 TFDP1 MIS18A BCAS2 BCAS1 CD81 ZBED5 GALNT14 HARS2 BRI3
PRXL2B PTBP3 PRAP1 PIK3R1 SLC51A RBKS NCAM2 SLC71A2 REEP4 FES DISP1 LONP2 RCC1 RCC2 FTMT SPTLC1 SLC28A1 NDUFAF4 NDUFAF1 OR2H1 SZT2 PRKAR1B SAR1A SAR1B NIPSNAP1
BIN3 SYTL5 SYTL1 VOPP1 DMRTC2 MTRR MAVS IFT38 TK2 DNAJB2 MSLN MFNG ECD MEIOC EVC SVIL CLCNKB CCDC169 TJAP1 UQCRQ ATP6V0D2 THEM6 C4BPB NNMT GPNMB
PSMA5 AGPAT4 AGPAT3 AGPAT2 AGPAT1 GPAT3 FOXO3 SLC34A1 SLC34A2 UBR1 CCNK CDC25C CDC25B TMPRSS12 LRIG1 POT1 ZNF317 AP4M1 SDHB RGPD5 CYP3A43 SMG6 SMG1 SYS1 SMG8
SLC66A1 GRWD1 SLC66A2 ADRA1A HSFY1 AHSA1 TOMM7 GSTO1 TTC32 TTC31 TTC38 HMGB2 GTF2H2C LARP1B MCRS1 EIF3J EIF3K NOL11 NOL10 RALB RALA CHCHD2P9 DNAJB9 AMDHD1 AMDHD2
DIDO1 RNF146 ATP6V1C2 ATP6V1C1 PPP1R3C PPP1R3B NSG1 PPP1R36 INPP5J INPP5K CNST VPS37C CASR CBR1 HTN3 CPT2 PYGB CPTP NXF2 FAF1 PGM5 PGM2 STRADB ALKAL2 LIN54
PPP1R12A PPP1R12B PPP1R12C MAP3K21 KCTD2 KCTD1 USPL1 NTNG1 MMP11 TCN2 TSC1 ALG13 CAMK2N1 GTSF1L CIMIP1 ERAP1 DDX52 TEX56P EGLN1 HSD17B10 C17orf75 SPEM2 RPE CLN5 RBX1
CDC14A RARRES2 PRELID1 LANCL2 EFEMP1 DEPP1 HNRNPH2 HNRNPUL2 PAIP1 DCAF13 DCAF10 DCAF15 TXN PAPSS2 SLC35E1 HMMR KLHL22 POLE GGH PGAP6 TMEM8B HOXD11 EPS15 ZNF644 CREB3
ZNF398 ZNF395 LPO DDAH1 CRELD2 JAM2 GALNT7 GALNT1 GALNT3 KIF12 WDR24 WDR20 CNOT9 IGF2BP1 KIF1A KIF1B ZFP36 LOXL2 SLC25A23 SLC25A29 ZBBX RPUSD4 MAGEC2 POFUT2 SNX13
SNX12 SNX19 R3HCC1 CTDSP2 P3H2 CTDSPL GPD1 GPD2 MICU1 NEFH NRGN TFCP2L1 PSAT1 TFCP2 PASD1 SPINT1 KHK MSRB3 EPSTI1 OTX1 YEATS4 STAG1 ASMTL HMGA2 CLASP1
NELFB NELFE APOA5 GPRASP1 XPO4 XPOT GIT1 GIT2 DBNDD2 NFRKB MSL1 QTRT2 TBL3 DBH MED1 MED4 ISLR2 TMEM52B PRDX5 AP3S1 RDH16 CD38 TSSK1B ZFX R3HDM4
R3HDM1 ORMDL3 ORMDL1 CD3E ACADS KAT2A SUCO ACAD8 ADAMTS13 FCGR3A EYA2 FXYD4 FXYD2 CCR10 RBP1 RBP3 RBP5 G6PC3 RHOH RHOG OGFOD1 OGFOD2 ZNF483 PRPF19 TOGARAM2
TRAF7 NPR3 MAGOHB DYRK3 DYRK4 NR2F1 TMEM222 TPH1 TWIST1 DLEU2L DHTKD1 GPT DCTPP1 DHRS4 DHRS1 TPO TPR SHKBP1 LRTM1 FBRS FAM81B VKORC1 PVALB ELMOD2 TSHR
FEM1B FEM1A PFKFB1 PFKFB4 PPP4R2 LTBR MAP3K3 SLCO6A1 SETD3 SETD2 SETD4 SETD6 DZIP3 DZIP1 PRSS21 IGHA1 ABRACL BTBD10 CTDNEP1 MASTL MAST2 RBFOX2 GALK2 TMEM167B RNASE9
SDC1 SDC4 DGKA ZNF286A TXNDC17 STRBP GADD45GIP1 ENC1 ALDH8A1 VEGFA VEGFB C3P1 PLA2G15 ANKH FOLH1 EXOC2 EXOC3 EXOC1 EXOC4 ANK2 COTL1 CENPO CENPN DHX34 DHX35
HACD2 HACD4 TTPAL EZH1 EZH2 NAA40 NR4A2 NDUFB6 NDUFB4 NDUFB3 NDUFB2 NDUFB1 TP53INP1 TP53INP2 ANG ZNF32 SH3GL3 SH3GL2 KMT5B UGGT1 UPP2 ECHDC2 CYBRD1 SPAG8 CAB39L
POFUT4 HIRIP3 DNHD1 GOPC ARHGEF26 WHAMM TMEM39B CFAP53 MANF CBL SLC22A7 SLC22A3 ADCYAP1 HIC1 RXRA RXRB ZC4H2 ZNF266 KCNU1 ZNF263 BTF3L4 DERL3 PRR29 PRR27 C19orf53
ITIH5 CHPT1 TNFSF4 GMPPA RAD50 ILRUN RNF31 WDR86 MYL7 MYL1 MPP2 FAM110B FNDC3A SPACA4 VPS50 STK33 STK35 STK38 POLR1H MAP2K7 MAP2K5 MAP2K4 MINK1 ACY3 GMPR2

Set: gland
A cell, group of cells, or organ of endothelial origin that selectively removes materials from the blood, concentrates or alters them, and secretes them for further use in the body or for elimination from the body. (BRENDA Tissue and Enzyme Source Ontology, BTO_0000522)
